Organism: Caenorhabditis elegans
Source: WormEnrichr library GO Biological Process GeneRIF Predicted zscore
Set type: genes predicted for the term from their co-expression with genes already linked to it

Genes (200):
ama-1, ani-1, apc-1, apc-17, apr-1, arid-1, aspm-1, athp-1, athp-2, atm-1, attf-3, B0511.12, bltp-2, brf-1, btf-1, C28A5.1, C32D5.10, C50B6.3, C50F2.2, cbd-1, cdt-2, ced-3, ced-9, citk-2, clk-2,
cye-1, cyk-4, D1044.6, dgk-4, dna-2, dnsn-1, dock-11, dog-1, drp-1, duo-1, duo-3, ect-2, emb-5, F25G6.9, F26F2.7, F26G1.1, F31F6.3, F33E11.3, F45F2.10, F54E12.2, gla-3, gld-3, gld-4, glp-1, gon-4,
gpa-16, gsox-1, H04D03.2, H05L14.2, hat-1, hcp-1, hcp-2, hcp-4, herd-1, him-1, him-6, hira-1, hpo-40, hrde-1, hrpu-1, hsr-9, htp-3, icp-1, ifet-1, imb-3, inpp-4B, ints-1, ints-2, isw-1, K05C4.4,
K11H3.4, K12D12.5, kin-4, klp-19, let-711, lex-1, lin-13, lin-36, M106.2, M116.5, mask-1, mcd-1, mcm-10, mcm-2, mel-28, memi-1, mes-4, met-2, mex-1, mip-2, mre-11, msh-2, msh-6, mut-7, nefr-1,
nemp-1, nmy-2, nos-1, nos-3, npp-10, npp-14, npp-15, npp-21, npp-3, npp-6, npp-7, npp-8, npp-9, orc-1, par-3, par-4, parp-1, pid-5, pig-1, plk-1, pold-1, pole-1, ppm-1.D, pqn-59, prp-8,
puf-8, R119.1, rcor-1, rga-3, rga-4, rict-1, rmh-1, rnp-8, rod-1, rpn-2, rrf-3, rsa-2, rtel-1, sas-1, scc-1, scc-2, scc-3, sel-5, sep-1, set-5, set-9, sftb-1, sin-3, sinh-1, smc-3,
smc-4, smc-6, smgl-2, snpc-4, snrp-200, spd-5, spt-16, sqv-5, srgp-1, sumv-1, sur-2, T07C4.3, T19B4.5, T23H2.3, T26A5.2, taf-6.2, tbc-2, tbcd-1, tim-1, tlk-1, top-2, trcs-2, trr-1, uba-2, ubr-5,
ulp-2, unc-71, W04A8.6, W09D6.1, wago-1, wdr-5.3, wee-1.3, xpf-1, xpo-1, Y34D9A.7, Y41D4B.4, Y48G1BL.5, Y48G1C.8, Y53F4B.9, Y56A3A.16, Y57A10A.1, Y57A10A.31, Y65A5A.2, Y77E11A.7, zim-3, ZK688.5, ztf-20, zwl-1, zyg-12, zyg-9

Gene list: DNA replication (GO:0006260)
